20407444-TableS1
Homo sapiens, Harmonizome dataset GeneSigDB Published Gene Signatures

Study: PMID:20407444
Link: http://genesigdb.org/genesigdb/signaturedetail.jsp?signatureId=20407444-TableS1
Set type: PubMedID
Association: gene-PubMedID associations by PubMedID of publication reporting gene signature
Measurement: association by data aggregation

Genes (48):
- ACVRL1 (activin A receptor like type 1)
- AKR1B10 (aldo-keto reductase family 1 member B10)
- BPTF (bromodomain PHD finger transcription factor)
- CACNA2D1 (calcium voltage-gated channel auxiliary subunit alpha2delta 1)
- CCDC102B (coiled-coil domain containing 102B)
- CENPBD1P (CENPB DNA-binding domain containing 1, pseudogene)
- CFH (complement factor H)
- CFHR2 (complement factor H related 2)
- CLIC3 (CLIC family member 3)
- CRCP (CGRP receptor component)
- CTDSPL (CTD small phosphatase like)
- CTSS (cathepsin S)
- DES (desmin)
- DNAH1 (dynein axonemal heavy chain 1)
- ECEL1 (endothelin converting enzyme like 1)
- ELL (elongation factor for RNA polymerase II)
- GAS8-AS1 (GAS8 antisense RNA 1)
- GBP3 (guanylate binding protein 3)
- HERC2 (HECT and RLD domain containing E3 ubiquitin protein ligase 2)
- HROB (homologous recombination factor with OB-fold)
- HSD11B1 (hydroxysteroid 11-beta dehydrogenase 1)
- IGFBP7 (insulin like growth factor binding protein 7)
- IL17F (interleukin 17F)
- IL3 (interleukin 3)
- KCNAB2 (potassium voltage-gated channel subfamily A regulatory beta subunit 2)
- LAMB3 (laminin subunit beta 3)
- MCC (MCC regulator of Wnt signaling pathway)
- MMRN2 (multimerin 2)
- NECTIN3 (nectin cell adhesion molecule 3)
- NME8 (NME/NM23 family member 8)
- NRP2 (neuropilin 2)
- NUFIP2 (nuclear FMR1 interacting protein 2)
- OCRL (OCRL inositol polyphosphate-5-phosphatase)
- OR51B4 (olfactory receptor family 51 subfamily B member 4)
- P2RY4 (pyrimidinergic receptor P2Y4)
- PKD2L2 (polycystin 2 like 2, transient receptor potential cation channel)
- PLK4 (polo like kinase 4)
- PODXL (podocalyxin like)
- SLC22A1 (solute carrier family 22 member 1)
- SMARCA4 (SWI/SNF related BAF chromatin remodeling complex subunit ATPase 4)
- SPAG11B (sperm associated antigen 11B)
- STRN (striatin)
- TAS2R9 (taste 2 receptor member 9)
- TEKT3 (tektin 3)
- UCHL1 (ubiquitin C-terminal hydrolase L1)
- ZNF343 (zinc finger protein 343)
- ZNF552 (zinc finger protein 552)
- ZSWIM5 (zinc finger SWIM-type containing 5)
